single-stranded DNA binding
Xenopus laevis, Gene Ontology annotations

Binding to single-stranded DNA.

Identifier: GO:0003697
Synonyms: ssDNA binding
Parent terms: is a DNA binding
Child terms with annotated genes: sequence-specific single stranded DNA binding (2); DNA/DNA annealing activity (1)
Aspect: molecular function
Evidence codes: IEA electronic annotation; ISS sequence or structural similarity

Genes annotated directly: enables, ISS (10):
- blm.S (Bloom syndrome RecQ like helicase S homeolog)
- dhx9.L (DEAH-box helicase 9 L homeolog)
- nabp2.L (nucleic acid binding protein 2 L homeolog)
- nabp2.S (nucleic acid binding protein 2 S homeolog)
- rnf138.S (ring finger protein 138 S homeolog)
- rpa1.L (replication protein A1 L homeolog)
- rpa2.L (replication protein A2 L homeolog)
- rpa2.S (replication protein A2 S homeolog)
- samhd1.L (SAM domain and HD domain 1 L homeolog)
- tdp2.S (tyrosyl-DNA phosphodiesterase 2 S homeolog)

Genes annotated directly: contributes to, ISS (4):
- mcm4.L (minichromosome maintenance complex component 4 L homeolog)
- mcm4.S (minichromosome maintenance complex component 4 S homeolog)
- mcm7.S (minichromosome maintenance complex component 7 S homeolog)
- mcm7.L (minichromosome maintenance complex component 7 L homeolog)

Genes annotated directly: enables, IEA (13):
- ctc1.S (CTS telomere maintenance complex component 1 S homeolog)
- ssbp2.S (single-stranded DNA binding protein 2 S homeolog)
- ercc5.L (excision repair cross-complementation group 5 L homeolog)
- ssbp2.L (single-stranded DNA binding protein 2 L homeolog)
- radx.S (RPA1 related single stranded DNA binding protein, X-linked S homeolog)
- radx.L (RPA1 related single stranded DNA binding protein, X-linked L homeolog)
- polr3c.S (polymerase (RNA) III (DNA directed) polypeptide C (62kD) S homeolog)
- mcm10.L (minichromosome maintenance 10 replication initiation factor L homeolog)
- ssbp3.S (single stranded DNA binding protein 3 S homeolog)
- ten1.L (TEN1 CST complex subunit L homeolog)
- tsn.L (translin L homeolog)
- ssbp4.S (single stranded DNA binding protein 4 S homeolog)
- ssbp3.L (single stranded DNA binding protein 3 L homeolog)

Genes annotated directly: enables, IEA; ISS (8):
rad51.S, sprtn.S, twnk.L, rad51.L, ssbp1.S, hmces.L, ercc4.L, ssbp1.L

Further genes annotated to more specific terms (3):
smarcal1.L, stn1.S, pot1.L
